Organism: Canis lupus familiaris
Source: Gene Ontology annotations
Aspect: biological process
Evidence codes: IBA biological aspect of ancestor; IEA electronic annotation; ISS sequence or structural similarity

Genes annotated directly (6):
- AXIN1 (axin 1): involved in, IEA; IBA
- AXIN2 (axin 2): involved in, IEA; IBA
- CHD8 (chromodomain helicase DNA binding protein 8): involved in, IBA
- INVS (inversin): involved in, ISS; IEA
- NPHP4 (nephrocystin 4): involved in, IEA; IBA
- SOX9 (SRY-box transcription factor 9): involved in, ISS

Genes annotated directly: involved in, IBA; IEA (32):
- GSK3B (glycogen synthase kinase 3 beta)
- FRMD8 (FERM domain containing 8)
- OTUD5 (OTU deubiquitinase 5)
- PTPRO (protein tyrosine phosphatase receptor type O)
- TPBG (trophoblast glycoprotein)
- TMEM131L (transmembrane 131 like)
- DACT3 (dishevelled binding antagonist of beta catenin 3)
- TMEM278 (transmembrane protein 278)
- SOX17 (SRY-box transcription factor 17)
- LZTS2 (leucine zipper tumor suppressor 2)
- DRAXIN (dorsal inhibitory axon guidance protein)
- NOTUM (notum, palmitoleoyl-protein carboxylesterase)
- LRP4 (LDL receptor related protein 4)
- ZNRF3 (zinc and ring finger 3)
- TCF7L2 (transcription factor 7 like 2)
- APC2
- DKK4
- TLE3 (TLE family member 3, transcriptional corepressor)
- GSK3A (glycogen synthase kinase 3 alpha)
- MCC
- DKKL1 (dickkopf like acrosomal protein 1)
- TMEM88 (transmembrane protein 88)
- APC
- STK3 (serine/threonine kinase 3)
- TLE2 (TLE family member 2, transcriptional corepressor)
- TLE1 (TLE family member 1, transcriptional corepressor)
- DACT1 (dishevelled binding antagonist of beta catenin 1)
- TLE4 (TLE family member 4, transcriptional corepressor)
- DKK1
- TLE7 (TLE family member 7)
- TMEM170B (transmembrane protein 170B)
- DKK2

Genes annotated directly: involved in, IEA (54):
PRICKLE1 APOE PRKN CCDC88C LATS1 FERMT1 A0A8I3NCT1 SOST KREMEN1 NKD1 SFRP4 AMFR LOC479600 SFRP1 CDON CTNNB1 SFRP5 LATS2 LMBR1L HDAC1 EGR1 NOG DAB2IP FZD6 SDHAF2
BICC1 DAB2 WWTR1 WNT5A SNAI2 CYLD STK11 CAV1 NPHP3 MAD2L2 DDIT3 GREM1 UBAC2 DKK3 NKD2 MESP1 SFRP2 PFDN5 SOX10 PTPRU FRZB TLE5 STK4 WNT11 PPP2CA
RUVBL2 NHERF1 LIMD1 GLI3

GO term: negative regulation of canonical Wnt signaling pathway
Any process that decreases the rate, frequency, or extent of the Wnt signaling pathway through beta-catenin, the series of molecular signals initiated by binding of a Wnt protein to a frizzled family receptor on the surface of the target cell, followed by propagation of the signal via beta-catenin, and ending with a change in transcription of target genes.
Identifier: GO:0090090
Synonyms: negative regulation of canonical Wnt receptor signaling pathway; negative regulation of canonical Wnt receptor signalling pathway; negative regulation of canonical Wnt-activated signaling pathway; negative regulation of Wnt receptor signaling pathway through beta-catenin
Parent terms: is a negative regulation of Wnt signaling pathway; is a regulation of canonical Wnt signaling pathway
Regulates: negatively regulates canonical Wnt signaling pathway
